Organism: Mus musculus
Source: Enrichr library MGI Mammalian Phenotype 2017
Set type: genes associated with a phenotype

Genes (17):
Aldh1b1, Dnajb9, Eif2ak3, Fah, G6pc3, Gcgr, Gdf11, INS, Lepr, Mir375, Nkx2-2, Pcsk2, Pdx1, Rapgef3, Rims2, Sec61a1, Tsc22d3

Gene list: MP:0009176 increased pancreatic alpha cell number
